Organism: Mus musculus (genes given as human orthologs)
Source: Harmonizome dataset Allen Brain Atlas Adult Mouse Brain Tissue Gene Expression Profiles
Set type: tissue
Association: gene-tissue associations by differential expression of gene across tissues
Measurement: gene expression by in situ hybridization

High expression (218):
TMEM139, ANKLE1, FABP1, IQCK, TP63, PCDHA1, PTPN7, THEMIS, LAMP2, VAMP3, GJC1, PCDHB3, FHDC1, TIPRL, PCDH9, OR6A2, ADGRF5, TBC1D14, SDF2L1, AMN, PPARD, FPR2, TFCP2L1, BHLHE23, FAM161A,
ITGB3, DNAAF19, LCN8, LIG4, EEF2KMT, C6orf15, WDR64, ABHD12B, KRT31, MRPS9, MAP3K21, BMPER, SPTLC2, SYT9, PLEKHA8, SLC22A15, SLC45A1, FRAS1, SACK1E, QRFPR, HAS2, GC, OR1J1, KHDC4, TNNT1,
OXNAD1, BACH2, CRYBG1, RHOU, RNASE9, IL1B, ADAMTS15, TOPBP1, PKD2, ADARB2, SLC35E2B, SH3D19, NARF, TEX56P, TACC3, ZSCAN21, PRKD1, EHF, TRDMT1, IL9R, GABRR1, PARP2, MYO5A, MYADML2, FRYL,
PINX1, GDF11, CLDND2, NRL, ARHGAP6, HYCC2, CAMK1D, ATAD5, EML3, MMP20, RAB37, SLC25A41, TLN2, UBE3D, PRSS37, CSE1L, PLEC, WFDC5, FBXO9, SOCS6, CNKSR1, NOPCHAP1, SWSAP1, VANGL1, PRSS27,
RASL12, MRPL57, VASH2, EXTL3, TAB3, MCU, COLGALT2, GBE1, TM7SF2, ST6GALNAC1, TUBB2A, PEAK1, IYD, ABCA9, LRTM2, JAG1, IFT57, XYLT2, FANCL, SPACA4, PYCR2, HSD17B1, CENPC, MYBPH, CACNB2,
ERO1B, LY96, SECISBP2L, ENTREP1, AMOTL1, GSS, EPO, SLC25A37, TFAP2E, TECTA, TDRD9, GPR12, ADAMTS19, SLCO1B3, TSGA13, GABBR2, MYH13, TBC1D19, LEF1, USP44, MB21D2, TUBGCP5, RCC2, CLEC12B, ZNF143,
GDPD5, ENAH, KCNH6, HDAC9, PTF1A, GHRL, PALS2, OR10V1, DSG4, IL5, RAMP3, TLR9, CCDC60, IFI35, FCAMR, ABCF1, PLEKHG1, FUNDC2, FAM20C, SAMD5, RBMS1, KCNC2, UGT2A1, ZNF804A, AFAP1,
IRAG1, VSIG8, HCRT, PTPN3, SEMA4D, PTPN4, BPGM, ADARB1, TH, MTMR7, RAB3C, TPGS1, OPN3, DPEP2, BRI3BP, PLA2G1B, ITGAE, GALK2, LRRN4, MANBA, IL27RA, NLRC3, PPM1H, LIPN, PITX2,
FGF16, GPX1, AGMO, CDYL, FAM110B, ADGB, IAH1, DEPDC1B, CEND1, SHD, FLNB, CLMB, CATSPERZ, WFDC9, ATG4A, YEATS2, MIS18BP1, ANKMY1

Low expression (205):
HSD3B1, CDKL4, COMMD2, TAAR2, GBP6, CFI, RPA3, RSPO2, TOM1L1, NIPA2, UPK1B, ATP10B, OR56A4, TOR3A, CFLAR, SMOC2, LY6G5C, LAYN, AOX1, FASLG, C17orf67, NAF1, KCNG1, CFAP206, GLIS3,
H3C15, GDF9, MESP1, ANKDD1B, LPAR5, LEP, PLSCR1, FSIP1, USB1, BTK, TLR8, NUFIP1, SMAD3, DTNA, GLOD5, TAGLN2, QRFP, ANKEF1, SPMIP8, TMEM221, ATAD2, FAM228B, C8B, GATA4, CASP8,
DUOXA2, CFAP299, LRIT1, SLC47A1, LEO1, FIGNL1, RNF41, B3GNT2, ADAM18, COL4A6, STX19, MAML3, GPX7, LRRC14B, GFPT2, KRT32, RFX6, CCR8, CABP2, MORC4, CLN8, TBC1D8B, SNX4, GRXCR2, MMP11,
GDF2, RBIS, ZFP82, XKR9, CEP72, WSCD2, IL1RAPL2, CTSK, SCAMP4, SALL3, PPIE, TG, PSMD12, GINS3, AMPD1, MMD2, GMPPB, SSMEM1, CIC, GTSF1L, IFNK, GIPC2, HLTF, VSIG10, SPACA9,
PGR, SEPTIN12, TMEM190, TAP2, TMEM263, PIEZO2, TTC38, SLC25A24, SFRP1, RGSL1, COX4I2, CTBP2, PKD1L3, PGGT1B, CENPN, CA1, SIRPB1, ARHGAP33, CHST15, SLC22A25, ME2, STPG3, ZNF627, FAM90A1, HFM1,
GPR160, RPL12, GREB1L, DNAH9, CFAP91, ZDHHC19, TMEM37, FUNDC1, LRRC73, AADACL4, A1CF, TMEM181, GPR87, SUSD4, SH2D1A, DGKZ, CLVS2, KLF11, TRAM2, ARL14, PGC, MYO1H, FSCN3, PIN1, APOL2,
ZNF780A, GTF2A2, LOC100129520, NUFIP2, TPRKB, BAIAP2L1, ARHGAP17, TSPAN31, OR4D5, RABL3, EPHX1, PTGR1, CIMAP1A, LOC728637, FRAT2, C20orf173, ACSM4, EPB41L1, RBP1, PLA1A, SLC35D4, CCDC122, SUSD3, MCEMP1, HPS4,
SLAIN2, MEOX1, RAB2B, TLL1, NEURL1, MOS, DLGAP2, BCLAF3, MED9, COL5A1, ACKR4, DCBLD1, ALOXE3, GPHB5, SLC9A9, OR6B1, CCDC171, CENPH, KIF4A, RYR2, PAK6, KDM5C, PYCR1, METTL24, MPEG1,
MRPS6, OR2C1, RAD9B, GMIP, KCNQ4

Gene list: p2 part of the zona limitans core population
